Organism: Schizosaccharomyces pombe
Source: PomBase single-locus phenotype annotations

Genes whose perturbation gives this phenotype (2):
- eso1 (mitotic cohesin N-acetyltransferase/DNA polymerase eta Eso1 fusion protein): eso1-G799D (amino_acid_mutation, Not assayed or wild type, Chromatin immunoprecipitation experiment) PMID:21300781
- psm3 (cohesin subunit Psm3): psm3-K105N,K106N (amino_acid_mutation, Not assayed or wild type, Chromatin immunoprecipitation experiment) PMID:21300781

Phenotype: decreased maintenance of protein localization to pericentric heterochromatin at centromere outer repeat
A cell phenotype observed in the vegetative growth phase of the life cycle in which the maintenance of localization of a protein at a location in heterochromatin at centromere outer repeat regions is decreased.
Identifier: FYPO:0002395
Synonyms: abnormal maintenance of protein localization to heterochromatin at centromere otr; abnormal maintenance of protein localization to heterochromatin at centromeric outer repeat region; decreased maintenance of protein localisation to heterochromatin at centromere outer repeat; decreased maintenance of protein localization to centromere outer repeat heterochromatin; decreased maintenance of protein localization to heterochromatin at centromere outer repeat during vegetative growth; reduced maintenance of protein localization to heterochromatin at centromere outer repeat
Parent terms: is a decreased protein localization to pericentric heterochromatin at centromere outer repeat region
